Organism: Mus musculus
Source: miEAA, miRPathDB GO Biological process mature

microRNAs (9):
mmu-miR-135a-5p mmu-miR-135b-5p mmu-miR-23a-3p mmu-miR-23b-3p mmu-miR-449b mmu-miR-449c-5p mmu-miR-511-5p mmu-miR-532-5p mmu-miR-582-5p

microRNA set: steroid metabolic process
